GO term: perikaryon
Species: Xenopus tropicalis
Database: Gene Ontology annotations
Description: The portion of the cell soma (neuronal cell body) that excludes the nucleus.
Identifier: GO:0043204
Parent terms: is a cellular anatomical structure; part of neuronal cell body
Aspect: cellular component
Evidence codes: IBA biological aspect of ancestor; IEA electronic annotation; ISS sequence or structural similarity

Genes annotated directly (1):
- fmr1 (fragile X messenger ribonucleoprotein 1): located in, ISS; IEA

Genes annotated directly: located in, IEA (35):
- klhl24 (kelch like family member 24)
- smn1 (survival of motor neuron 1)
- rtn4rl2 (reticulon 4 receptor like 2)
- cplx2 (complexin 2)
- cplx1 (complexin 1)
- oprm1 (opioid receptor, mu 1)
- amigo1 (adhesion molecule with Ig-like domain 1)
- ubxn2a (UBX domain protein 2A)
- rtn4rl1 (reticulon 4 receptor-like 1)
- ptprd (protein tyrosine phosphatase receptor type D)
- kcnk6 (potassium channel, two pore domain subfamily K, member 6)
- myo1d (myosin ID)
- LOC100144954 (uncharacterized LOC100144954)
- scn1b (sodium channel, voltage gated, type I beta subunit)
- pi4k2a (phosphatidylinositol 4-kinase type 2 alpha)
- cdk5r1 (cyclin-dependent kinase 5, regulatory subunit 1 (p35))
- glra1 (glycine receptor alpha 1)
- dhx36 (DEAH-box helicase 36)
- dbnl (drebrin like)
- atoh7 (atonal bHLH transcription factor 7)
- elavl4 (ELAV like neuron-specific RNA binding protein 4)
- rtn4r (reticulon 4 receptor)
- rgs8 (regulator of G-protein signaling 8)
- kcnk1 (potassium channel, two pore domain subfamily K, member 1)
- kcnb1 (potassium channel, voltage gated Shab related subfamily B, member 1)
- fchsd1 (FCH and double SH3 domains 1)
- atoh1 (atonal bHLH transcription factor 1)
- sorcs2 (sortilin-related VPS10 domain containing receptor 2)
- kcnk7 (potassium channel, two pore domain subfamily K, member 7)
- cacna1c (calcium channel, voltage-dependent, L type, alpha 1C subunit)
- crmp1 (collapsin response mediator protein 1)
- kcnd2 (potassium channel, voltage gated Shal related subfamily D, member 2)
- neurl1 (neuralized E3 ubiquitin protein ligase 1)
- shtn1 (shootin 1)
- kcnb2 (potassium channel, voltage gated Shab related subfamily B, member 2)

Genes annotated directly: is active in, IBA (5):
adcyap1 fbxw8 gigyf2 slc5a7 th2
